TG(20:2n6/18:3(9Z,12Z,15Z)/22:2(13Z,16Z))
Homo sapiens, Harmonizome dataset HMDB Metabolites of Enzymes

Link: http://www.hmdb.ca/metabolites/HMDB53566
Set type: metabolite
Association: protein-metabolite associations by manual literature curation
Measurement: association by literature curation

Genes (34):
APOA1, APOA4, APOA5, APOB, APOC3, APOE, CD36, CEL, CES1, CETP, CPT1A, CPT1B, CPT2, DGAT1, DGAT2, LIPA, LIPC, LIPE, LIPF, LIPG, LPL, MGLL, MOGAT1, MOGAT2, MOGAT3,
MTTP, P4HB, PLB1, PNLIP, PNLIPRP1, PNLIPRP2, PNPLA3, PNPLA4, SLC27A1
